GO term: methionine-tRNA ligase activity
Species: Mus musculus
Database: Gene Ontology annotations
Description: Catalysis of the reaction: ATP + L-methionine + tRNA(Met) = AMP + diphosphate + L-methionyl-tRNA(Met).
Identifier: GO:0004825
Synonyms: methionyl-tRNA synthetase activity
Parent terms: is a aminoacyl-tRNA ligase activity
Aspect: molecular function
Evidence codes: IBA biological aspect of ancestor; IEA electronic annotation; IMP mutant phenotype; ISO sequence orthology; ISS sequence or structural similarity

Genes annotated directly (2):
- Mars1 (methionine-tRNA synthetase 1): enables, IMP PMID:12060739; IEA; ISO; ISS; 1 more
- Mars2 (methionine-tRNA synthetase 2 (mitochondrial)): enables, IEA; IBA; ISO
